Eif4g2
Mus musculus, miEAA, miRTarBase mature

microRNAs (13):
mmu-miR-340-5p, mmu-miR-3106-5p, mmu-miR-3092-3p, mmu-miR-5127, mmu-miR-546, mmu-miR-150-5p, mmu-miR-532-3p, mmu-let-7b-5p, mmu-miR-3089-5p, mmu-miR-1195, mmu-miR-19b-3p, mmu-miR-30e-5p, mmu-miR-24-3p
